# meiotic spindle positioning defective WBPhenotype:0001869

Organism: Caenorhabditis elegans
Source: WormEnrichr library Phenotypes WormBase 2018
Set type: genes associated with a phenotype

Genes (14):
- lin-5 (Spindle apparatus protein lin-5)
- cal-6 (pseudo)
- klc-2 (Kinesin light chain)
- Y53F4B.40 (pseudo)
- gpr-2 (G-protein regulator 2)
- cmd-1 (Calmodulin;EF-hand domain-containing protein)
- gpa-16 (Guanine nucleotide-binding protein alpha-16 subunit)
- klc-1 (Kinesin light chain)
- ZC262.7 (Kinesin motor domain-containing protein)
- gpr-1 (G-protein regulator 1)
- kca-1 (Kinesin Cargo Adaptor)
- unc-116 (Kinesin heavy chain)
- aspm-1 (Calponin-homology (CH) domain-containing protein)
- goa-1 (Guanine nucleotide-binding protein G(o) subunit alpha)
